HIST1H4D
Homo sapiens, miEAA, miRTarBase mature

microRNAs (6):
- hsa-let-7a-5p
- hsa-miR-142-3p
- hsa-miR-328-3p
- hsa-miR-34a-5p
- hsa-miR-484
- hsa-miR-505-3p
